Organism: Xenopus tropicalis
Source: Alliance of Genome Resources disease annotations
Evidence codes: IEA electronic annotation

Associated genes (1):
- mars1 (methionyl-tRNA synthetase 1): implicated via orthology, IEA based on MARS1 (Hsa)

Disease: hereditary spastic paraplegia 70
A hereditary spastic paraplegia characterized by infantile onset of motor delay and difficulties walking due to spasticity of the lower limbs that has material basis in compound heterozygous mutation in the MARS1 gene on chromosome 12q13.3.
Identifier: DOID:0070454
Synonyms: autosomal recessive spastic paraplegia 70; SPG70
Parent terms: is a autosomal recessive disease; is a hereditary spastic paraplegia
